Organism: Homo sapiens
Source: Harmonizome dataset DepMap CRISPR Gene Dependency
Set type: cell line
Association: gene-cell line associations by sensitivity of cell line to gene knockdown
Measurement: relative cell proliferation

Genes (2040):
ACBD6 PLLP VILL ADORA2B PNOC ULBP3 DRC4 VPS37B TMEM95 MYBPC2 HOXA1 ZNF596 KATNAL2 WHRN ETHE1 FGF20 SNX10 BET1L SBSN SLC2A8 BCORL1 TOR1B PRDM7 SLC60A1 ERVFRD-1
MYO6 AWAT2 CCDC61 CIMAP1A ZIC2 ZC3H12B C10orf90 APBB3 NUAK1 ZNF500 LMNTD2 BOD1 CCDC92 TMEM160 PMM1 TMEM115 TIGD6 CLDND1 RHBDL1 FUCA2 SLC38A8 MOBP RPGR VSIG10L BLOC1S4
SLC7A13 ARL13B ANKRD16 LMO4 FA2H DCST1 CENPV IFT22 OTUD3 THAP10 COA8 DGAT2L6 ZNF79 CD68 TSPYL2 ATP2B3 CACNA1I PRSS33 CLIC2 KCNG4 CHID1 MC1R CDKN1B UCHL3 ZBTB34
INKA1 GIPC1 SMARCD3 AIF1L SFRP2 FGF22 KCNMB2 TMEM87B ZNF615 SLC35F3 GLRA1 TMPRSS7 ATP8B1 LRRC34 PRKD3 SLC25A11 SLC27A5 CRYGA NAGK PARD6G RABL2B SSR1 PRKAR1B UQCC6 TALDO1
FGF6 TCF20 SEMA3E TLR3 DAGLB C1orf116 C19orf44 PPP1R14A KBTBD4 GIPR SNX33 THY1 R3HDM2 KIAA0586 LEPROTL1 TNFRSF10B YWHAB DNAJB8 MESP1 GCH1 ANKRD24 PRRC1 GALR3 MAP6D1 OAZ2
C16orf78 UBASH3B MAP4K4 SARAF RYR2 XK TYMP MBP BMERB1 TRIM52 ADAMTS15 COQ10A CCNJL CD320 MFSD6L GPRC5D POMK CHAMP1 ARC PLEKHO2 DBNDD1 KLK10 LYRM9 CCAR2 LZTFL1
SLC51A GLA HTR1B CARD19 TMEM63A WDR38 PLBD2 AEN WNT11 CRH TMEM177 PILRB SH3GLB2 BIN1 ELF4 CDK5R1 PHLDB3 ZNF277 LMF1 CCDC13 IGFBP7 SPEG ANHX LY6K DNMBP
CBR4 CEACAM19 PGBD2 TNNI2 RNF126 GRIN2A MECOM MEAK7 AHNAK2 QDPR RSPH6A SYTL5 MAGIX C17orf107 ANXA2R C2CD4C LRRC23 URGCP SPINK7 CD1D MDP1 CDC25C SLC6A13 UBAP2 TRIM23
WDR87 SSTR2 HHATL CAPN15 MYL3 IYD ERLIN2 GCNT3 GMFB HSD11B2 TULP1 XPA WDR91 PORCN FBXO45 SALL2 GPM6B ZNF460 PHYKPL MRNIP GNG8 GYG2 CHST2 EEF1AKMT2 C9orf40
TRPM5 PRSS48 PRMT2 SELENON TRIOBP THUMPD2 VPS9D1 TOR3A GOLGA3 ADH1B GRIN2D CHODL FAM76B KYAT1 BDH2 BACE1 PDHA1 RABEPK C12orf57 GP1BA FOXS1 CHRND WDR54 CTDSPL UCK1
LHFPL6 PPP1R16A LCAT LRRN4 MRFAP1L1 SLC25A15 MTSS2 SIGLEC10 SLC12A4 SLC25A29 DGCR6 PIDD1 SH3D19 BEND7 SH2D4B CEP72 TMEM106A SESN2 FNIP2 ZNF581 PLP2 POU6F1 C16orf96 SH3BGR LONRF3
FLT3LG ACSM4 C16orf95 RNF138 HPSE CIDEB B3GNT6 SHISAL2B AGO1 RAB26 KLC3 EID2B TCEAL5 SHISA2 IER5L SCTR PALM ACSS1 MYO5B GOLGA2 ZNF22 SNX4 ANKRD10 ACRBP FAM53C
CDH15 CYTH2 ARIH2 PKN3 TMEM179B SAG PCMT1 PGLYRP1 CXCL14 SNX22 NPM2 TKTL2 ZBED4 RFXAP OR13H1 FNDC10 ULBP2 MAMDC2 JUND CSTL1 LRRC56 INA NPFF SULT1B1 NPL
SHCBP1 DNM1 CCDC191 CCL5 SAMD15 RAB25 FRG1 APH1B HELQ LAMB2 SHISA7 CDPF1 ZMYM5 ARHGEF16 MTURN TM7SF3 MATCAP2 BMP7 H2AZ2 IFRD1 TNRC6C KDM1B HERPUD2 SLC67A2 CRACR2B
PMP22 NRIP3 KLHL30 XXYLT1 PDGFRL CD14 PLEKHG4B TMEM233 RNPEP FOXL2 ZSCAN2 IGFLR1 HSD11B1L CRYGC ARSA ELOVL6 MKS1 CARD6 IMMP2L NUDT22 IQSEC3 MIOX GLS2 PHPT1 SPATA25
VCPKMT TESK1 CPNE1 IL12RB1 NFX1 TYW5 ZNF839 CLYBL DUOXA2 E2F4 PACC1 KCTD19 VWA1 RGS9BP HNRNPAB MADCAM1 DHRS11 HMCES CLPTM1 ASB10 USP15 ACSBG2 SETD9 CREB3 SELENOP
KCNK3 SERHL2 RELL2 OR5D14 PTGES2 PRR32 NRP1 NRARP USP47 PRICKLE1 PIMREG MXD3 EHMT1 SMUG1 TMEM214 RFX8 SAGE1 SLC24A5 DTD2 ABCA2 SMIM22 IGFBP6 IRAK1 ASH1L TSTD2
ZNF185 ZNF425 PPIF PRKCI ECPAS C22orf23 CFAP418 SZT2 PEX11A DBI CYB5D2 IL9R ZSCAN22 NICOL1 SHISA4 POLM PRSS21 KLHL2 ENKD1 THAP4 SLC19A1 MTM1 NIBAN3 USP43 PPARA
DAZAP2 APCS ERF AVPR1B HACL1 SCD5 SLC35F5 FUT1 SLAIN1 PRR35 ACTL7A GDAP1 ZNF771 RBMS1 ZNF445 MIEN1 ITPKC GPR31 INMT PI4K2A FAH CDKL5 ZNF778 TXLNA CLIP2
FAM219A DLGAP4 CALHM6 ZNF324B PLA2G4C FER TGFA REX1BD SNX14 GABRE GGT7 ARLN SPATA31G1 TENM3 MAP1LC3A JPH4 GMFG POFUT1 NHS MAN1A2 TYW1 PRDM12 KLF12 FITM1 DIAPH1
RFX5 RHBDD2 CREG2 PRXL2C AGBL3 GALNTL6 INCA1 BAG1 ZNF446 SAT2 ERG28 SPAG4 TPH2 DNAAF9 GYS1 CDADC1 ZDHHC15 CAST ARL4C RBM34 R3HDM1 SRPX CIZ1 NOX1 APOL1
CCDC71 F7 FBXO36 CIMIP5 FKRP GJC3 DNAH10 SHISAL1 KLHL25 TGFB3 PLCD1 CHURC1 ASB6 DNAAF2 IGFALS AZIN2 NKX6-3 LRRC66 ZIC5 COMMD10 TMEM260 OPN5 NEIL1 CTPS2 NUP42
AMZ1 SNAP25 USP19 MAIP1 CREB3L3 UBE2E3 CBX5 IL34 SDR42E1 EMX1 SEZ6 CASKIN1 CTIF SBF2 LCN6 RASAL3 MAST4 MFSD8 EGR4 APOA5 FAM153A PRDM5 PEX26 ACOXL C11orf87
PTOV1 ELL3 GON7 ACHE RABAC1 ACAP1 DHRS3 FAF1 SPACA3 GALNT11 IGFBP3 MXI1 FCRL3 CDK5RAP1 AACS HABP4 CLPSL1 TMEM60 CLEC4D OR2S2 SOWAHD TTYH3 LRRC52 PCTP CRELD2
MAFA PYCARD METTL21A VSTM2A TRAF4 BCOR CCDC198 PTPRS DPP8 KIF5A HNRNPUL1 TMEM200C ZCCHC3 LCORL MERTK TMEM38A CIROZ NECTIN2 NKX2-8 IFNGR2 SPATA24 PHF7 RRAD TMPRSS11B SGPL1
ARF5 PYGM FGF23 ORAI3 DIP2B KCTD12 PHACTR3 ASTN2 GATD1 ARL10 SENP2 ARK2C OAS2 RNF6 LACRT TMEM154 TENT4A TMEM235 PTRH1 GLI4 CYBA ANP32B CYS1 ARAF CSF3R
WDR62 MRTFA DAND5 GPX2 PPDPFL MORN4 RAB34 SPATA2L CPNE7 ADAMTS8 DNHD1 PRRG2 SEPTIN11 CCDC85B SLC35E1 ARID1B CCSAP ATP6V0E2 ZSWIM1 KIAA1328 RBM23 IDH1 USP38 MYH15 ABHD12B
FAM20B CHRDL1 CST3 IGFBPL1 SFTPB GORASP1 DYNLT2 GALK1 DENND10 SHARPIN RABL6 TMEM14C GPR162 SIMC1 HS1BP3 TTC23L SAT1 EZR NUDT12 PRODH TOP1MT TRIM21 FXYD5 LMTK3 NXPE3
TBL2 FGF14 KIF1A C4orf46 ATOH7 KRABD2 TRIM45 SERPINE3 CEBPB TXK SIGMAR1 MTERF2 GSTA4 DKKL1 IPO5 SLC25A34 CDH26 CISH HEATR4 FBP1 ZNF283 SPOCD1 WFDC1 GCK FIGLA
ZNF142 BAIAP3 URAD ATP1B4 DHX58 SRD5A1 RNF41 NFE2 GPATCH3 PPP6R2 MAZ HCN3 GPR142 PLA2R1 ZNF132 LRRC10 TK1 APOC1 RND3 UNC119 STRA8 AQP10 INPP4B S100P TCEA1
BARX1 SLC38A6 KDELR3 ZAR1 ACBD3 OR52M1 CRIP2 DFFB PBK BEND2 UBE2A RAB40AL CCDC14 STIM1 SRRM5 GDI2 MSH5 SIGLECL1 SERINC1 SPHK2 C16orf86 TMPRSS13 ARMC6 IMPA2 MAML1
ARHGEF39 PPARGC1B PLEKHS1 TRIP6 ZNF451 SCGB3A1 SH3KBP1 HNRNPA0 GRPR TTLL7 NIPSNAP1 GUCY2F ELMOD3 NTAN1 IRAK1BP1 DACT3 SPSB3 CLDN7 TMEM106B MYO1F ANKRD17 FSCN3 GATD3 HECTD3 C19orf73
UNG LAMA3 CPED1 TMEM97 LAPTM4A MTFR1L ERICH6 ZNF276 SH3BGRL COL4A6 CALML4 LSM14B CORO7 YPEL4 TMEM89 PLAC8L1 CKB PAX8 RBPMS PAFAH1B2 PCMTD2 RHOBTB1 HACE1 DYNLT3 OVCA2
MXRA8 SERPINB12 ASB13 KDELR2 PITX3 EIF4EBP2 TATDN3 L1CAM RGS2 CATSPERG CEP250 OSBPL7 SLC39A2 LTB4R2 NSMAF SLC4A1AP BTG3 STAT2 ANK1 RANBP10 MPP3 LHFPL4 AMBN MT4 BPNT1
CLPP PNMA5 CYP4V2 TNFRSF1B SNX32 PANK3 DYNLT1 TTL MYL1 TASP1 CNOT6 CD38 ADAP2 RHEX PRR7 ZBTB6 ZNF672 GCC2 PPP1R1A HOXA9 PSME2 MYLK2 SLC6A7 MAGEA8 NOTO
FUCA1 EDA KREMEN2 PEX39 VSTM1 RHNO1 FLOT1 RTL5 ZNF8 WDR44 FHIP2B NDUFS4 BEND3 TRPT1 FNDC7 ROBO4 SBF1 SLC16A9 G6PC3 TEAD2 TM6SF2 CCNE1 CCR8 CCDC24 NKX2-5
WFIKKN1 C1RL SYN1 SELPLG YWHAG INPP4A RIGI SOCS4 THTPA ARID4A LETMD1 TMED9 LAMC2 CIBAR2 TMEM82 CCNI WRN MZF1 MECR DORIP1 TAGLN3 NENF KLK15 GRID2 MUTYH
SLC26A6 SRI SLC25A1 HBZ RXFP4 DTWD2 TMED8 MAP2K2 AGTR2 SMG9 UBQLN1 MARCHF7 CA7 C1QTNF9 NCOA6 TXNDC5 TMEM238 HPS5 ZBTB45 CLUL1 PROS1 WDR45 VTN MUC1 ENO3
PTCH2 UBXN4 NCCRP1 C6orf141 SLC22A5 GJB5 ZDHHC12 PRKAB2 TOM1L1 NAGLU NPTXR GCM2 EBI3 DSC1 LURAP1 BCL2L12 CA11 GRM3 SLC37A3 TWSG1 IL17RB GNAQ PAGR1 DCDC2B MORN1
USP33 MAGED1 TPGS2 TIMP1 AUNIP SQOR NET1 FOXH1 FZD9 GGT6 HOXA2 HPS3 ARHGEF28 FAM221A GRK6 PSD4 ALKBH4 LRRC73 CCDC184 NIPSNAP3B RTL10 GABBR1 MACROD2 P2RY14 TMEM141
MYSM1 GBA2 RP2 XAF1 SPACA9 SFXN5 CC2D1B IDNK FAHD2A OTOG CCDC62 SYT11 OPN4 CDS1 RAPSN BID SACK1D TBC1D23 NDFIP1 SPNS2 LHFPL2 PSPH MAGEA11 TMEM201 GIPC3
CD37 RRAGD GPC3 NMRAL1 TTC24 TMEM129 ZNF350 DIAPH3 RAD54L BSPRY PVRIG NAP1L5 SULT4A1 RGS10 SMIM7 OFD1 NALF2 SIRT3 LANCL1 KIAA1191 INSM2 IDE PWWP3B NAT9 GLIS3
ERO1A ENTREP3 GDF11 DDX43 CTLA4 NIPAL3 UBXN6 SOWAHB STIMATE PIGS DCP1B CD226 FDFT1 CASP9 SLC5A1 RAP2C ZBTB39 GNMT DPYSL3 MIGA1 RS1 C9 PRX SEPTIN8 CYP2W1
A1BG GPRC5B H2AC21 CNTRL TRABD2B PCDH18 HINT2 SPMIP6 GALE UNC5D KDELR1 IFT38 UPF3A GDE1 RTN4RL2 CAPS SEL1L3 ZP3 KLHDC8A BAG2 ARL9 ATP5IF1 AXDND1 LSMEM2 CACNA1A
FLT3 NSD1 CD160 HRAS ZNF474 ACAP3 PDP2 MCHR1 MANSC1 HMOX2 IFITM10 PLEKHB2 FLT4 DERA UGCG SLC17A7 TAB3 CLDN25 STRN ACACB ZNF696 PGGHG TRIM29 BIVM CSTB
SCN4B OSBPL2 KNG1 KLHL33 QRFP SSNA1 QPCTL A2M PHKG1 SPAG17 CPT1C ARHGAP18 UBL7 EML2 FRMD6 SFXN4 GJD4 DPY19L2 TMEM44 SH3BP4 CELF5 DEFB132 TMT1B SELENOV SLURP1
NPDC1 C1orf35 ZSCAN25 JMJD7 JAZF1 RHPN1 PUM2 MAD1L1 SYT12 RASIP1 KLHL11 PTPN3 CTNNA1 SLC35C1 SLC25A22 HES3 EFCC1 COMMD6 SLC25A41 SH2D3C TRPC4 PAQR4 STPG4 GK5 ETV3
AAAS SLC46A2 JMY PHLDA2 RAP2B CHMP4A C19orf47 CUL7 PBDC1 CREG1 SLC9D1 AP3M2 VPS26B PREX2 KRTAP13-1 HES2 CFAP97D1 LGALS3BP SORCS1 NR1D2 PLOD1 PROCA1 BAG5 C11orf58 SGCA
SAP30 APOLD1 DMPK TRIM2 RNASE1 PRDX5 SIRT2 TRMT2B CPOX PAFAH1B3 KRTCAP2 FBH1 OVGP1 LMTK2 ARHGAP1 GSTO2 MINDY2 GLIPR1L1 MAGEB3 TIA1 BMPR1B SGPP2 CLDN23 ZMYM6 ZNF608
COMMD8 COL13A1 HES6 TMEM86A BDNF NGB SLC5A5 DIPK1B TNFAIP1 CLEC6A RNF181 UHMK1 TCF7L1 SLC6A1 FBXO16 CENPX ZFR CCDC71L SCGN METRN FAM186A SLC16A13 PIK3C2A CIMIP2B STRIP2
SYNE4 UBE2Q1 B4GALNT1 MEMO1 GZMH FBXO33 INTU TOR1AIP2 SCAF1 RPE65 MOGAT3 CDKN1C MROH6 PAQR3 COMTD1 BAHD1 ADAMTS19 PNPLA1 TEF TMEM81 C1orf53 ALK RAB40A TP53INP2 PBX3
UFSP1 IGSF5 NTNG2 CALR TCP10L PABIR3 CAV2 MIIP KLRB1 KCTD2 CLEC4A LAD1 POLQ SCRN2 ST7L IFT172 ENPP7 NSD2 SARDH ATP1B1 OGFR GPRIN3 IQCN DPPA5 GNRHR
LRP3 IGFN1 CTBS VWA8 TMEM120B CHST7 ADSS1 HOXD13 TDRD1 ALCAM C16orf54 KLRG2 MYG1 ADM2 SLC30A9 TNFRSF10D MCCC1 ADCY1 ENDOV PROP1 CFAP69 C4orf17 BLID FBXL7 FBXO27
LCT DCAF12L1 RRP1B DHX57 NUDT6 H3C10 WRNIP1 MAGEB4 SMIM18 NEMP2 LRRC8E FBXW5 WDR83OS CAPN3 PATE4 RILPL2 CIMIP6 CEP78 EXD3 MUC20 ALKBH3 PIP5KL1 TAP1 CYP27B1 TRHR
SRPX2 STPG3 PIK3R5 OR5AK2 TYW3 AP3B2 MAP4K1 ZNF503 YBEY NIT1 RASEF ACSM1 ALDH16A1 DUSP8 CERCAM PHLDA1 ZNF169 TLL1 INO80D ANGPTL1 GNPTAB GNG13 CCN1 WDR88 SAMD11
FAAP20 C11orf71 SH2D1A ZNF793 TNK2 SLX4IP PNKD TNNI3 MT1F FZD1 DUSP28 MTMR4 COQ9 PLPP6 IFI35 ATN1 TRAF6 CCNT2 MAG IL17F OR6K2 TRMT1L SEBOX ZFPL1 PIAS3
HTR6 DLG4 TRIM61 RTP1 UPK2 SRRD KRT25 RIMS2 SEC16B ZFYVE1 CLEC2L NOXA1 FGF18 SLC12A7 IRF2BPL PSCA C1QTNF5 HOXA11 ZMIZ1 PSMB10 CHLSN RASGEF1C RPS6KC1 CCDC142 ALDH8A1
SIGLEC9 HTR3C CSKMT POFUT3 CCNYL1 RREB1 DEAF1 ARSB PLXDC2 ZNF200 HGH1 TOR4A ALDOB STX10 LUZP2 PGRMC1 RDM1 TMLHE LTF SPRY1 CD109 PLK2 QSER1 APRT ZNF469
DUSP13B MAPK15 PODXL2 CYRIB GPR179 GOLM2 RAI1 DNAJC4 SLC6A19 PCGF6 HAX1 LRRC47 OSBPL8 SOX12 DNAJB1 MPC2 SUMO3 ZNF436 KCNA7 RIMBP3 DVL3 GLG1 TBR1 CPEB2 CLIC1
SPMIP8 ZDHHC22 MUS81 RSBN1L ZSCAN30 TRNP1 SLC9B2 RNASE10 TIMMDC1 ANP32E PGPEP1 RGN MMAB STAB1 SV2A PTGS1 ARL5C TENM1 ROPN1L MMP23B ZNF654 KNCN KLF11 MAMDC4 CFAP119
C6orf47 EIF4EBP3 COX7A2L BORCS5 OR2A5 KRTAP13-3 RBBP7 TMED3 GFPT2 TRAPPC10 RHOBTB2 ASIC4 COTL1 ANKRD6 OR4C3 IQCH STRC PROC H4C16 DSTYK HEPH TLR2 HCST EPYC GNPDA1
TDRD5 VIL1 ADGRD1 SRXN1 HAAO CRYL1 NECTIN3 GOLGA7 LETM2 HRH3 ZNF250 RHBDF1 HEPACAM2 CHAC1 BCL7A L3HYPDH DDX39A HOXC5 SCG5 G2E3 CCM2L UROS OTUD4 IL20 WBP2NL
KATNAL1 P3H4 GSK3A EEF1AKMT3 KHDRBS1 SFRP1 NPBWR2 SCAF11 CRYGD UBE2V2 CHMP4C POLH STK17A TAF15 TMEM18 BCL2L10 CCL1 RBP5 FAAP100 CIAO2A RPTN AIF1 PAIP2B HIBADH CLDN6
LHX4 LCP1 SH2D7 AKAP10 TMED7 CSF2 USP50 ISM2 C8orf33 C17orf75 GRIN3A LRRIQ4 TEAD4 PCDH9 FGD6 TARBP2 TTC9B SPOCK1 CLTB BCAP31 MC2R VMAC RGS5 TCHH LRFN3
ZMYND10 SMKR1 R3HCC1L HPS1 PSTPIP1 SLC13A5 MRAS NME1 TMEM263 CAND2 MLX THBD CTDSPL2 WNT7A CTXN1 CLEC2A OAF KCNIP2 COL28A1 ZNF683 PROM2 EPB42 RENBP SRRM2 TBC1D32
ZNF324 SPHK1 DKK1 PRUNE2 CDK15 PI4K2B PRR27 SNX12 MTCH2 SH3BP5L CD164 TERT HES7 MGST2 EDRF1 RAB33B FBXL18 B3GAT2 YAF2 P2RX2 NEUROG2 DHTKD1 AJM1 NXF3 KLHL17
OSCP1 NDUFA5 SLC25A28 NUMB KIF26A ART1 AVL9 SCGB2A1 PPP1R3E KCND1 CORO6 FOXJ2 NOVA1 BLOC1S2 XKR7 CYP26A1 PAQR6 SLC9A5 TSFM SH3RF2 COX18 TSGA10 VIPR1 DENND5A CLBA1
FABP7 NEK3 ZZEF1 DHRS1 INHBE TMUB1 CENPF TRIM28 TMEM127 PPM1D OTOS CNIH1 BLTP2 ATP1A3 MKI67 TRPV2 FOSL2 SCAMP5 THSD1 PKP3 FAM222B MARCHF9 CPA6 SH3GL1 ZBTB1
ZMYM3 KRT33A SLC25A48 RPS6KA5 NAT16 ABHD11 ETV2 DDR2 NFKBIE C2CD4D IRF1 SPMAP2 NDUFV3 CCDC7 ZBTB47 SLC12A6 PCLO BHLHA15 FANCG ZNF81 SACK1E MACROD1 HGD ZKSCAN1 CASQ2
THEM5 ACADS HNRNPR VKORC1L1 FBXL6 ZFAND5 OGA PUS1 GAREM2 CPLANE2 TMSB10 AOC2 GZMM TERF2IP ABHD15 RSAD1 MIPEP FAM47A CZIB MTFR2 NUPR2 MXRA7 ZNF891 PHYHIPL CCDC15
CCDC38 SLC35G6 EPC1 PALM3 COPRS ACAD11 ARPP19 FANCM S100B MLF2 ASL SELENOH PKD1L1 CAPN10 C9orf43 DPM2 KRTAP8-1 IL12A SPACA4 RNF103 UBE2O PCSK2 SUSD3 GSDMB PYURF
SCAND1 POLE3 PARL SHD REST REXO2 UBFD1 TSPAN4 RNF19B FASTKD3 REG3G RILPL1 HRCT1 SEPTIN12 ANGPTL7 IQGAP3 GSAP TMEM205 ZNF800 ARMCX2 BRK1 RAC3 ST8SIA2 MAP4 POMC
CLUH HOXB9 BECN1 CTNNBIP1 NR4A1 DHRS4 RAB21 GPX7 PRSS55 FGL2 RAB3A RNF169 CDCA3 MLXIPL CCL19 ATP23 CCR6 ATP6V1B1 ST3GAL4 CDC14A XYLT2 PDLIM2 BICDL2 PGBDF HES4
FIMP1 IL4 SVIL UGGT2 HYI C12orf43 MXRA5 CCNP DCXR HSD17B7 GDPD2 CLDN15 PDZD11 LSR TXNDC11 RC3H2 CEP170B TNIP3 CDKN2C CYP2S1 TSHZ3 HSD17B1 KALRN COPS9 CMTM4
HMG20A APOL2 ARHGAP33 C17orf58 RNF222 DENND2B TUBB3 BAZ1B NDUFB11 NPC1L1 DLD PLA2G2F MFSD2B GNB4 OR2T35 FBLN7 ZNF24 ADGRF3 RHOB BBS7 TRMT13 NUB1 KRT23 KCNK12 ZNF497
TSHR PABIR1 VGLL4 TLCD1 DIP2C ATXN7L1 RBP1 SLC25A39 VAPB CYB561D2 ZUP1 SLC15A1 IL11 AKAP13 S1PR4 FBXO9 ISOC1 IKZF5 TNFRSF11A ENPP1 BRI3BP TBC1D22B THEM6 HYDIN TMEM175
MPZL1 KCNE1 CCNL2 WDR47 PPM1G NTSR2 ZNF546 DDO BEST2 AGRN XCL1 RAB9B GABRR2 CELF2 PAQR8 SLC27A4 SETX MYLK3 GPR88 TBC1D25 ING5 NXPH4 SLC25A47 SLC38A4 CERK
CSNK1D RERE NEGR1 CSHL1 ASCL2 ACOT4 TFDP3 TMEM202 IL21 FBXO2 RFXANK CELF6 FDX1 KHK MTFP1 CIDEA TUBA8 ANKMY2 PRKCZ CPS1 ARAP1 MRPL1 GAN DLL4 POU1F1
REC8 FSCN2 TRAPPC6B PRDM2 NAGA AFAP1L1 PANX1 RCHY1 WDR6 USF2 RCOR1 IFT54 ABHD10 AK5 MTMR11 HOXC8 TGIF1 PCDHGA6 TCF19 XKR8 TCF24 TMEM215 TTC9C HIP1R LRRC15
LRRC75A C1orf74 MYO18A ARAP3 MFHAS1 KLC4 GCC1 MAP3K11 PTPN18 LSS CRHR1 GMIP PCDHGC4 CEP89 TSPYL1 NR2F1 SPOCK3 UBQLN2 RCN2 RTN3 ELAC1 PRMT3 PPDPF PNPLA2 FMR1NB
TNFRSF19 DLX5 CITED1 TMEM9B C1orf105 GBA1 TAPBPL LYPD4 TBC1D12 PLD3 PID1 AP3S2 KRTAP4-3 FHIP2A SLC38A2 RIT2 SLC5A8 TMEM62 HES1 FUOM MRPS18C AP5Z1 PNRC1 JAK3 BNIPL
GARIN4 PLPBP MYOZ3 KIDINS220 NEK9 KISS1R S100A13 SORBS3 FNDC3A ARRDC1 SIT1 PCED1B HSPB9 UBE2E2 TNNI1

Gene set: JHUEM1
Endometrial Carcinoma cell line (Cancer Dependency Map)
Link: https://depmap.org/portal/cell_line/ACH-000928
